# bleb assembly

Organism: Homo sapiens
Source: miEAA, miRPathDB GO Biological process mature

microRNAs (2):
hsa-miR-146a-5p, hsa-miR-200c-3p
